# positive regulation of epithelial cell proliferation involved in prostate gland development

Organism: Mus musculus
Source: Gene Ontology annotations
Aspect: biological process
Evidence codes: IDA direct assay; IMP mutant phenotype

Any process that increases the rate, frequency or extent of epithelial cell proliferation that contributes to the progression of the prostate gland over time.

Genes annotated directly (3):
- Shh (sonic hedgehog signaling molecule): acts upstream of or within, IMP (positively regulates epithelial cell proliferation involved in prostate gland development) PMID:12221011
- Ar (androgen receptor): acts upstream of or within, IDA PMID:11535819
- Ctnnb1 (catenin beta 1): acts upstream of or within, IMP (positively regulates epithelial cell proliferation involved in prostate gland development) PMID:12813461

Identifier: GO:0060769
Parent terms: is a positive regulation of epithelial cell proliferation; is a positive regulation of developmental process; is a regulation of epithelial cell proliferation involved in prostate gland development; is a positive regulation of reproductive process
Regulates: positively regulates epithelial cell proliferation involved in prostate gland development
